Organism: Homo sapiens
Source: Gene Ontology annotations
Aspect: biological process
Evidence codes: IEA electronic annotation; ISS sequence or structural similarity

Genes annotated directly (8):
- MAP3K13 (mitogen-activated protein kinase kinase kinase 13): involved in, ISS; IEA
- FZD4 (frizzled class receptor 4): involved in, ISS (occurs in hippocampal neuron); IEA
- DLG4 (discs large MAGUK scaffold protein 4): involved in, ISS (occurs in hippocampal neuron)
- DVL2 (dishevelled segment polarity protein 2): involved in, ISS (occurs in hippocampal neuron); IEA
- DVL3 (dishevelled segment polarity protein 3): involved in, ISS (occurs in hippocampal neuron)
- WNT5A (Wnt family member 5A): involved in, ISS (occurs in hippocampal neuron); IEA
- GRIP1 (glutamate receptor interacting protein 1): involved in, ISS (occurs in hippocampal neuron)
- DVL1 (dishevelled segment polarity protein 1): involved in, ISS (occurs in hippocampal neuron); IEA

GO term: positive regulation of neuron projection arborization
Any process that activates or increases the frequency, rate or extent of the process in which the anatomical structures of a neuron projection are generated and organized into branches.
Identifier: GO:0150012
Synonyms: positive regulation of neurite arborization; positive regulation of neurite branching; positive regulation of neuron projection branching
Parent terms: is a positive regulation of cell projection organization; is a positive regulation of developmental process; is a regulation of neuron projection arborization
Regulates: positively regulates neuron projection arborization
